Organism: Escherichia coli K-12
Source: Gene Ontology annotations
Aspect: biological process
Evidence codes: IBA biological aspect of ancestor; IEA electronic annotation; IMP mutant phenotype

Genes annotated directly (3):
- adk (adenylate kinase): involved in, IEA
- amn (AMP nucleosidase): involved in, IEA
- apt (adenine phosphoribosyltransferase): acts upstream of or within, IMP PMID:793927 | involved in, IBA; IEA

GO term: AMP salvage
The chemical reactions and pathways resulting in the formation of adenosine monophosphate (AMP) from derivatives of it (either adenine, ADP or adenosine 3',5'-bisphosphate) without de novo synthesis.
Identifier: GO:0044209
Synonyms: adenosine monophosphate salvage; AMP biosynthetic process via salvage pathway
Parent terms: is a AMP biosynthetic process; is a purine ribonucleotide salvage
